Gene list: GOBP_CARTILAGE_MORPHOGENESIS
Species: Mus musculus
Database: MSigDB 2026.2.Mm, GO biological process
Description: cartilage morphogenesis
Exact source: GO:0060536

Members (14):
Gusb Hand1 Hand2 Hoxa5 Lrp6 Matn1 Mef2c Msx1 Rspo2 Snai1 Snai2 Stc1 Tlr4 Wnt7b
